Compound: I-432
Species: Homo sapiens
Database: Probes & Drugs

Targets (5):
- TMPRSS6 (transmembrane serine protease 6): cellular pActivity 6.96
- F10 (coagulation factor X): biochemical pActivity 7.3
- ST14 (ST14 transmembrane serine protease matriptase): biochemical pActivity 8.7
- F2 (coagulation factor II, thrombin): biochemical pActivity 7.7
- TMPRSS2 (transmembrane serine protease 2): biochemical pActivity 9.05
